Compounds and their targets, DGIdb
Organism: Homo sapiens
Each line gives the genes, then the name.

BAZ2B (DTC) -> GNF-PF-3909
BAZ2B (DTC) -> SJ000292689
BAZ2B (DTC) -> PHTHALYLSULFATHIAZOLE
BAZ2B (DTC) -> TCMDC-125536
BAZ2B (DTC) -> TCMDC-123600
BAZ2B (DTC) -> NSC-71097
BAZ2B (DTC); ADAMTSL4-AS1 (DTC); EHMT2 (DTC) -> ZINC 02849675
BAZ2B (DTC); EHMT2 (DTC) -> GNF-PF-3925
BAZ2B (DTC); HKDC1 (DTC) -> SJ000032153
BAZ2B (DTC); KDM4A (DTC) -> HARMAN-3-CARBOXYLIC ACID
BAZ2B (DTC); KDM4A (DTC) -> TCMDC-125556
BAZ2B (DTC); KDM4A (DTC) -> SALICYLALDEHYDE THIOSEMICARBAZONE
BAZ2B (DTC); KDM4A (DTC); EHMT2 (DTC) -> GNF-PF-3237
BAZ2B (DTC); KDM4A (DTC); GMNN (DTC) -> MECLIZINE DIHCL
BAZ2B (DTC); MBNL1 (DTC) -> GNF-PF-5149
BAZ2B (DTC); TP53 (DTC) -> DNDI1417485
BAZ2B (inhibitor; GuideToPharmacology) -> COMPOUND 7 [PMID: 25719566]
BAZ2B (inhibitor; GuideToPharmacology) -> COMPOUND 1 [PMID: 25719566]
BAZ2B (inhibitor; GuideToPharmacology); BAZ2A (inhibitor; GuideToPharmacology) -> BAZ2-ICR
BAZ2B (inhibitor; GuideToPharmacology); BAZ2A (inhibitor; GuideToPharmacology) -> GSK2801
BBOX1 (DTC) -> BENZENE SELENOIC ACID
BCAT1 (inhibitor; GuideToPharmacology); BCAT2 (inhibitor; GuideToPharmacology) -> BAY-069
BCAT2 (inhibitor; GuideToPharmacology) -> COMPOUND 42 [PMID: 26938474]
BCAT2 (inhibitor; GuideToPharmacology) -> COMPOUND 27 [PMID: 26938474]
BCHE (PharmGKB); CYB5R3 (PharmGKB); G6PD (PharmGKB) -> oxymetazoline and tetracaine
BCHE (TEND, TTD, TdgClinicalTrial) -> HEXAFLUORENIUM
BCHE (TEND, TdgClinicalTrial); ACHE (inhibitor; ChEMBL, TTD) -> ISOFLUROPHATE
BCHE (TTD) -> Protexia
BCHE (TTD) -> RVT-103+RVT-104
BCHE (TTD) -> Di-substituted piperidine derivative 3
BCHE (TTD) -> JES-9501
BCHE (TTD) -> Plasma derived human butyrylcholinesterase
BCHE (TTD) -> Di-substituted piperidine derivative 1
BCHE (TTD) -> Oxime derivative 1
BCHE (TTD); ACHE (TTD) -> EPTASTIGMINE
BCHE (TTD); APOC3 (TTD) -> VOLANESORSEN
BCHE (inhibitor; ChEMBL); ACHE (inhibitor; ChEMBL) -> TACRINE HYDROCHLORIDE
BCHE (inhibitor; ChEMBL); ACHE (inhibitor; ChEMBL) -> RIVASTIGMINE TARTRATE
BCL2 (NCI) -> DOLASTATIN 10
BCL2 (NCI) -> BEAUVERICIN
